Organism: Homo sapiens
Source: miEAA, miRWalk Pathways mature

microRNAs (26):
- hsa-miR-124-3p
- hsa-miR-16-5p
- hsa-miR-320a-3p
- hsa-miR-215-5p
- hsa-miR-192-5p
- hsa-miR-330-5p
- hsa-miR-103a-3p
- hsa-miR-375-3p
- hsa-miR-3200-3p
- hsa-miR-221-3p
- hsa-miR-1-3p
- hsa-miR-15b-5p
- hsa-miR-25-3p
- hsa-let-7b-5p
- hsa-miR-877-3p
- hsa-miR-128-3p
- hsa-miR-34a-5p
- hsa-miR-378a-3p
- hsa-miR-335-5p
- hsa-miR-26b-5p
- hsa-miR-100-5p
- hsa-miR-146a-5p
- hsa-miR-92a-3p
- hsa-miR-10b-5p
- hsa-miR-125b-2-3p
- hsa-miR-193b-3p

microRNA set: P05734 Synaptic vesicle trafficking
